Organism: Homo sapiens
Source: Enrichr library Rare Diseases AutoRIF Gene Lists
Set type: genes associated with a disease
Resource: https://amp.pharm.mssm.edu/geneshot/

Genes (108):
CD34 REN JAG1 EGF AVP MARS1 RET STK11 MSN TYR MSC BCR CTNS OAT RAN GPI CD44 CCS ABRA STAT3 MKI67 APC SCT EPCAM FAS
MOK NMS INS KIT POLE MECP2 CXCR4 HP DBP TNF RAG2 FOXP3 CSF3R AFP TTPA AAAS CYP3A4 ICAM1 PML CD69 TGFB1 IL10 CD33 ARC CCR7
ATP7A EGFR CA2 CYP3A5 TNFSF13B CD19 C3 WASL C5 COIL BAD MPO PDCD1 IL6 SKI TAT VIP CD2 CD14 MAL PRKN PTS CD40 APP CD4
CDC42 CD27 RHO C2 CRP SHH SARS1 POMC NOTCH1 RARS1 CAPS PALM STAR TLR4 SACS PCNA CCR5 GATA2 CD5 TG CD38 MARCO TF CAST PIP
MTOR ATM KY CD28 BTK GAL SCD CASP3

Set: Compartment syndrome
